# congenital myasthenic syndrome 5

Organism: Danio rerio
Source: Alliance of Genome Resources disease annotations
Evidence codes: IEA electronic annotation

A congenital myasthenic syndrome characterized by autosomal recessive inheritance of a defect within the synapse at the neuromuscular junction resulting in prolonged synaptic currents and action potentials that has material basis in homozygous or compound heterozygous mutation in the COLQ gene on chromosome 3p25.

Associated genes (2):
- colq (collagen like tail subunit of asymmetric acetylcholinesterase): implicated via orthology, IEA based on COLQ (Hsa), Colq (Mmu)
- wu:fc38h03 (wu:fc38h03): implicated via orthology, IEA based on COLQ (Hsa), Colq (Mmu)

Identifier: DOID:0110667
Synonyms: CMS1C; CMS5; CMS Ic; COLQ-RELATED DISORDER; congenital myasthenic syndrome, Engel type; congenital myasthenic syndrome type Ic
Parent terms: is a autosomal recessive disease; is a congenital myasthenic syndrome
